Transcription factor: ZZZ3 (zinc finger ZZ-type containing 3)
Species: Homo sapiens
Database: ChEA3 tissue library, urinary
Content: genes co-expressed with the factor in samples of this tissue

Co-expressed genes (300):
ZNF644, KLHL11, ZNF678, EXOC8, ZSCAN20, RBM15, RBM12B, RNF169, POMK, KBTBD6, RP11-384B12.3, URB2, CEP97, ZC3H11B, ZMYM1, SYDE2, AFG2A, ACVR2B, RBAK, RLIM, DCP2, SETP14, MRPS30, EEF1A1P9, CEP170P1,
SCAF8, MGA, USP37, RP5-1107A17.2, ZRANB3, TASOR, LSM11, JMY, HRK, U2SURP, TSLIG2, RBBP5, ZBTB10, USP46, WDR33, NSD1, ZNF197, AC011406.2, KCNG3, ALMS1, ZNF543, ATR, CHML, MYSM1, ZSCAN29,
RP11-83J16.1, LATS1, SRBD1, ZNF721, SLC30A10, CCP110, SUV39H2, ZFX, ZBED6, AC093698.1, SPAST, RPL4P5, RPL7AP11, RBM12, EEF1A1P8, LCORL, ZNF724, GDAP2, ZBTB11, PANK3, SMARCAD1, SPRTN, CENPL, ZC3H11A, GPR63,
GTF3C4, ANGEL2, RAB39A, SOCS4, TPR, SIKE1, AC136289.1, EEF1A1P30, TASOR2, EEF1A1P4, AC002069.5, SMAD5, RP11-227D13.2, LIN54, DCAF16, XRCC6P2, ZSCAN12, ZNF507, RMND5A, RRP15, OTUD3, TRMT5, RO60, SOCS7, HSP90AA2P,
INTS7, GSTCD, ALG10B, ADNP2, ZGRF1, FANCM, MTX3, SDE2, PBRM1, NBPF17P, ZXDA, RPGRIP1L, PIKFYVE, ZYG11B, NPM1P33, WDCP, MCM9, HASPIN, RLF, GTF3C3, ZNF318, CCNT1, PPARGC1B, RBM20, RIF1,
ZNF280C, ZNF142, ZNF614, RBM26, RP11-424C20.2, PUM1, ERICH3, AC009299.5, AASDH, CEP57L1, TUT4, TMED8, NEU3, ZNF703, ZNF805, CENPC, ZBTB40, QSER1, FOXK1, PHF6, SPEN, NFXL1, ZNF536, ZBTB37, POU2F1,
ZBTB39, CCSAP, ZNF551, ADAM29, ZDBF2, INSM1, RPS2P45, WBP1LP6, PPP4R2, NEK4, PARP1P1, UTP25, XPO1, RPL9P18, POLR1B, CLCC1, PRKD3, S100PBP, NOP56, EPHA8, SMIM13, LPGAT1, VIRMA, RP11-90H3.1, KRT8P7,
GUF1, RP11-395C17.1, SENP5, FLVCR1, RP11-293B20.2, CAMSAP2, ZNF749, CTDSPL2, USP24, FUBP1, RAPGEF6, ZNF850, HSPA8P8, ZNF619, HAUS3, MIA3, CTB-88F18.2, RP11-438J1.1, EVI5, AC006538.4, ZKSCAN5, KIF1B, NHLRC2, PIK3R4, HEATR1,
RNPS1P1, ZBED4, PHB1P11, PKD1P6, CTD-2375G15.1, PKNOX2, CPSF2, RP11-144L1.8, GMPS, NPM1P14, MYNN, ZFP82, FNBP1P1, RP11-174F8.1, ZNF451, AQR, CEP135, SP3, FEM1B, GAPVD1, LRFN1, POLQ, ZNF714, TEX15, UBN2,
DIDO1, AC021016.7, CCDC138, AC011530.4, B3GALNT2, CCDC66, UTP15, EEF1A1P2, RP11-710M11.1, TMEM105, ZBTB33, PPP1R26P1, RSPH6A, FBXO28, ANAPC1, ZBTB24, RPL7AP30, GBP1P1, ESRRAP1, ABCA11P, CEP295, ICE1, FKBP4P6, ZNF35, ADIPOR1P2,
MED12L, SPICE1, SHPRH, NUP50, SLC25A1P3, MAP3K2, SLC35B4, SF3B3, ZFP30, NAA25, INTS6, USP1, BAG4, PYGO1, CICP5, PCDH9, RP11-41L14.1, LMTK2, BSN, LRRC58, NOXO1, ZNF598, FBXW2, SDK2, EDRF1,
DHX15, ANP32D, BICC1, PHKA1P1, MKI67P1, NKRF, MTR, PAXIP1, RP11-419L20.2, HSP90AA4P, DIS3, NXT1P1, CDC42SE1, DNAJB5P1, SF3B1, PCNX1, EIF4A1P7, ATAD2B, WIZP1, RPL3P8, RPL5P7, NPAT, HEATR6, CEP57L1P1, SLC30A6
